mitochondrial aspartyl-tRNA aminoacylation
Aspergillus nidulans FGSC A4, Gene Ontology annotations

The process of coupling aspartate to aspartyl-tRNA in a mitochondrion, catalyzed by aspartyl-tRNA synthetase. In tRNA aminoacylation, the amino acid is first activated by linkage to AMP and then transferred to either the 2'- or the 3'-hydroxyl group of the 3'-adenosine residue of the tRNA.

Identifier: GO:0070146
Parent terms: is a aspartyl-tRNA aminoacylation; is a tRNA aminoacylation for mitochondrial protein translation
Aspect: biological process
Evidence codes: IEA electronic annotation

Genes annotated directly (1):
- ANIA_01710 (aspartate--tRNA ligase MSD1): involved in, IEA
